Organism: Homo sapiens
Source: Harmonizome dataset DisGeNET Gene-Phenotype Associations
Set type: phenotype
Association: gene-phenotype associations curated from genetic association studies
Measurement: genetic association by data aggregation from genome-wide association and other genetic association studies

Genes (11):
ACTB FA2H GCH1 HPCA KMT2B PANK2 SUOX TH THAP1 TIMM8A TUBB4A

Gene set: Generalized Dystonia
A dystonia that affects most or all of the body. (Human Disease Ontology, DOID_0050835)
Link: https://www.disgenet.org/browser/0/1/0/C1848954
